Abdominal hernia
Homo sapiens, Enrichr library PheWeb 2019

Set type: genes mapped to variants associated with a trait
Resource: http://pheweb.sph.umich.edu/

Genes (19):
- ALDH1A3 (aldehyde dehydrogenase 1 family member A3)
- NFIL3 (nuclear factor, interleukin 3 regulated)
- SCN8A (sodium voltage-gated channel alpha subunit 8)
- NCKAP5 (NCK associated protein 5)
- ACER3 (alkaline ceramidase 3)
- LMO4 (LIM domain only 4)
- IPO8 (importin 8)
- KCNQ5 (potassium voltage-gated channel subfamily Q member 5)
- TACSTD2 (tumor associated calcium signal transducer 2)
- MTPN (myotrophin)
- SCARB1 (scavenger receptor class B member 1)
- AUH (AU RNA binding methylglutaconyl-CoA hydratase)
- TSLIG3A (tRNA splicing ligase complex subunit 3A)
- MDGA1 (MAM domain containing glycosylphosphatidylinositol anchor 1)
- RIMS1 (regulating synaptic membrane exocytosis 1)
- RAB6C (RAB6C, member RAS oncogene family)
- DHX35 (DEAH-box helicase 35)
- ZWINT (ZW10 interacting kinetochore protein)
- KLF12 (KLF transcription factor 12)
